# gluconate transmembrane transport

Organism: Candida albicans SC5314
Source: Gene Ontology annotations
Aspect: biological process
Evidence codes: NAS non-traceable author statement

The process in which gluconate is transported across a membrane. Gluconate is the aldonic acid derived from glucose.

Genes annotated directly (1):
- PTH1 (putative phosphatidate cytidylyltransferase): acts upstream of or within, NAS PMID:12787355

Identifier: GO:0035429
Synonyms: gluconate membrane transport
Parent terms: is a carbohydrate transmembrane transport; is a aldonate transmembrane transport
